c-di-GMP signaling
Macaca mulatta, Gene Ontology annotations

Any process that mediates the transfer of information from one cell to another using c-di-GMP as the signal.

Identifier: GO:0061939
Synonyms: 3',5'-cyclic di-GMP signaling; cyclic di-(3':5')-guanosine monophosphate signaling; cyclic di-GMP signaling; cyclic diguanylate signaling
Parent terms: is a cell-cell signaling
Aspect: biological process
Evidence codes: IEA electronic annotation

Genes annotated directly (2):
- NPR2 (natriuretic peptide receptor 2): involved in, IEA
- NPPC (natriuretic peptide C): involved in, IEA
